# maternal sterile WBPhenotype:0000689

Organism: Caenorhabditis elegans
Source: WormEnrichr library Phenotypes WormBase 2018
Set type: genes associated with a phenotype

Genes (987):
let-92, eef-1A.2, rme-2, cct-4, nol-10, rnr-1, aps-3, vha-2, F15D3.4, rpn-6.1, lin-53, spcs-3, rps-9, rpl-30, pbs-1, swsn-6, mrps-18C, arch-1, mrpl-24, nhr-45, mrps-10, ints-5, copz-1, sec-11, mrpl-47,
nath-10, rps-10, skr-8, nep-1, mdt-9, F53F4.11, rpl-18, spcs-2, C15C8.7, nra-2, puf-11, rpl-23A.2, F48G7.5, vha-12, utp-14, cox-5B, gfm-1, zipt-11, dhcr-7, clec-208, tomm-20, yars-1, hpl-1, nsun-1, ints-6,
pqn-27, F17E9.14, nhr-23, C06E4.6, ZK512.11, T24B8.7, athp-1, goa-1, ttr-14, Y54H5A.2, bli-1, ints-4, ZK856.11, phka-1, rrsr-1, ifg-1, lin-29, xpo-2, Y56A3A.6, rps-20, F29C6.1, Y106G6H.6, bop-1, daf-41, pbs-4,
egl-45, gsp-3, fem-3, mtx-1, zmp-2, F54D1.6, rps-7, nst-1, hcp-3, F22D6.8, Y106G6H.14, nhr-112, kin-19, sec-23, copb-1, inx-14, rog-1, cap-1, atx-2, knl-2, rpl-27, nspb-1, unc-32, eif-2gamma, rpl-21,
egg-4, pat-10, gtf-2H4, F26C11.3, nhr-266, rpt-4, dnj-17, his-63, imb-3, eef-2, erp-44.1, mig-22, str-81, rpl-13, npr-34, gei-4, oac-27, Y54E10BR.2, his-34, obr-4, ribo-1, ser-3, tag-335, F46A8.3, his-29,
F31E3.6, eif-3.B, Y73B3A.9, ubq-1, F29G6.1, his-66, sds-22, rps-16, vha-16, xrn-2, eif-3.E, spr-3, apb-1, mup-2, ifet-1, mma-1, Y54F10AR.1, grh-1, F32D8.13, cin-4, cct-7, kars-1, nstp-4, his-58, mrpl-4,
F10G2.2, pas-1, tkr-3, daf-14, cyb-3, ilys-4, his-46, Y65B4A.9, gen-1, rpn-3, C52D10.10, vhl-1, emg-1, bub-1, let-805, eif-2Bepsilon, bud-31, mig-1, erfa-3, sams-1, Y48B6A.13, mig-6, glit-1, npp-10, Y47G6A.15,
rpl-36, edg-1, ndc-80, cest-27, prp-31, R01B10.3, eat-4, F26A10.2, perm-1, lin-41, osgn-1, lars-1, imp-2, rba-1, dvc-1, idha-1, atp-3, erfa-1, ZC376.8, ephx-1, rpt-2, rpl-37.2, orai-1, eif-3.D, snr-1,
his-48, nbs-1, pab-1, pkc-3, eftu-2, rgs-10, cyc-2.1, cmtr-1, pno-1, lpd-6, prp-19, let-526, K04C2.2, pir-2, atp-5, ani-2, aps-1, bud-13, W09C3.4, cdc-6, plc-1, stim-1, pat-3, dyn-1, tppp-1,
Y38H8A.1, pbs-3, gna-2, skr-12, ceh-91, flap-1, C46F11.4, C18A3.3, gld-3, paf-2, copd-1, mdt-31, C16A3.6, rpb-8, rpb-7, mog-4, act-4, atp-2, T07D10.8, C09F5.1, cct-6, madf-11, his-33, pbs-6, cct-8,
cwf-19L2, ptd-2, tat-5, skr-9, F59A2.5, pri-2, vha-9, C05C8.7, F15E6.9, teg-4, K07F5.14, pas-4, his-65, rps-18, hmr-1, K04C2.5, wee-1.3, knl-1, rplp-0, rpn-7, hlh-27, scav-3, E03H4.8, ZC434.4, trmt-6,
rps-17, nsf-1, hel-1, unc-45, ints-8, fipr-1, nspb-2, F45F2.10, vha-1, tbg-1, rpl-5, F21D9.2, str-161, gsa-1, nspb-3, lit-1, pap-1, rpl-6, sqst-5, prp-4, smgl-1, let-418, rde-3, rpb-5, C25D7.10,
gpb-1, snrp-200, rpt-5, pha-1, ned-8, unc-71, alh-4, vps-45, rpl-26, egl-43, K06B9.2, eif-3.C, icln-1, F23H12.5, ZK1127.5, fmi-1, dars-2, sptf-3, fbxb-72, hsp-4, R09E10.6, mua-3, F40H6.6, usp-39, T12C9.7,
dop-5, eri-7, itr-1, eri-6, cdk-8, his-56, lpd-7, pes-8, K08C9.2, prp-8, rpb-6, chs-2, F27C1.3, mars-1, nsun-2, crn-1, arf-1, eif-1, exos-9, gfat-1, mup-4, herc-1, mrg-1, B0250.3, cal-6,
msp-50, rpl-39, mdt-17, hsp-60, xnp-1, srpa-68, apl-1, snpc-3.2, gid-7, lin-3, nmy-2, Y54E10A.10, glp-4, his-73, hsp-12.2, pcf-11, F22G12.3, egg-3, arl-5, pnk-1, gld-2, deps-1, C03D6.1, icp-1, kdp-1,
dut-1, F42C5.9, plc-3, rps-23, cgh-1, let-765, ubq-2, perm-2, unc-59, dcaf-13, rpl-3, F55B11.2, scc-1, rps-5, hpo-27, hcp-4, C56A3.10, hsp-1, cct-5, rike-1, prp-21, rps-27A, rpl-14, gbf-1, T01C3.11,
rrp-1, Y105C5A.1, F22D6.9, Y111B2A.1, epi-1, snu-13, vha-8, puf-8, skr-1, eif-3.I, rpc-25, skr-13, rpl-10a, fars-1, cpsf-2, F21D5.7, vha-4, ent-1, egg-1, pqn-59, rps-13, rbd-1, mcm-3AP, snap-1, syx-4,
tag-77, VB0393L.2, F49C12.12, csn-2, F38A5.22, byn-1, unc-112, vha-17, mog-7, czw-1, rpl-15, Y75B12A.1, Y51A2A.15, K09E4.1, ruvb-2, dpy-27, rpl-18A, cdc-5L, snr-4, cls-1, hsp-2, inx-9, F37C12.14, scpl-4, Y39E4B.13,
trcs-2, sahd-1, Y47G6A.14, rpl-37.1, let-413, npp-9, snr-5, snr-2, apc-1, rpb-2, inf-1, fib-1, sec-61.G, sft-4, F23B12.7, tost-1, sel-8, sulp-8, scc-3, T25G3.3, hmg-4, spd-2, rpl-35, F26G1.1, ptr-2,
cct-1, sly-1, W09C5.1, mel-11, cox-7C, vha-10, pas-7, prp-38, T08B2.15, C17C3.11, zig-11, pars-1, cyc-1, rps-3A, Y54G2A.15, chs-1, ntl-4, sec-12, rps-2, nuo-1, Y57E12AL.6, aars-2, tin-44, nol-56, F55A3.2,
ZK512.2, plk-1, chdh-1, nol-58, ama-1, rpn-8, rpsa-1, lam-1, lars-2, mek-2, ncbp-1, his-47, copg-1, ucr-1, hda-1, hmg-3, isp-1, K02F3.2, let-502, rps-15, his-32, ppfr-2, sna-3, fat-6, rars-1,
C53D5.5, cacn-1, ttc-4, mrps-35, F15E6.6, pcn-1, pqn-80, ule-1, R09F10.3, cpf-2, mcm-6, K12H4.3, nspb-5, snr-7, B0250.7, tpxl-1, ced-3, B0025.5, hsp-110, efr-3, cif-1, hid-1, trpa-1, cox-4, let-60,
pygo-1, rnp-7, C49C3.11, rpoa-2, rpl-24, atad-3, kel-3, exoc-8, noah-2, rnr-2, rps-12, lin-35, wdr-12, tcer-1, fau-1, vps-4, syf-1, fos-1, tmem-132, F27C1.2, ufbp-1, T02H6.11, his-57, cdt-1, Y69H2.3,
snpc-3.3, nhl-2, rpt-1, Y71F9AL.12, mcm-2, F10E7.3, rps-29, egg-5, F57B9.3, dlc-1, C45G9.11, tufm-1, pigb-1, ccf-1, sar-1, lin-45, ran-1, sca-1, pmlr-1, Y41D4B.6, rpc-2, mcm-7, ect-2, snr-6, iars-1,
spin-2, rnp-6, clh-2, let-767, cpb-3, H10D12.2, spk-1, T26G10.1, bec-1, zfh-2, ZK512.7, cdl-1, col-131, tnc-2, pop-1, syx-18, C56A3.8, ral-1, spe-18, nhr-25, use-1, nsph-1.1, fum-1, crim-1, etc-1,
F22D6.14, dss-1, H06I04.3, ZK1127.6, appg-1, bcas-2, ncbp-2, cyk-4, abcf-1, F01G10.9, cyk-7, cdk-1, txdc-9, copb-2, lpd-2, eat-3, tomm-40, C43E11.9, nol-53, snpc-3.1, mam-4, ppk-1, his-61, nas-30, plrg-1,
rpl-11.2, bath-44, rnp-4, lipt-1, trpp-3, rpc-1, rps-14, cdk-5, emc-2, rps-21, gla-3, rpl-36A, cog-1, erm-1, cdc-42, ubc-9, pha-4, F58F12.1, ran-2, uri-1, ran-3, rpt-3, F38A1.8, F53G2.12, C27A2.12,
atln-1, rad-23, ilcr-1, let-711, T04A8.7, gpr-158, K07A1.3, nxt-1, sre-56, attf-2, tfg-1, pyp-1, ran-4, Y57G7A.5, snt-2, xnd-1, F53E4.1, emb-9, rpl-31, gtf-2H1, ina-1, gars-1, rpl-22, pat-4, prp-9,
T20B12.3, ins-17, sec-61.A, spcs-1, F52C6.3, ggtb-1, pck-3, lgc-46, perm-4, snx-14, act-2, skp-1, T19B4.5, rei-2, kin-3, K06A5.2, F15E6.3, noca-1, rsl-24D1, vab-15, F53E2.2, cir-1, iffb-1, gas-1, AC8.6,
ent-2, D2045.7, his-55, vha-13, mnat-1, act-5, pas-6, oma-1, rpl-17, mtr-4, phb-2, syx-5, F56H1.3, his-31, rps-26, osm-7, gpr-2, cbd-1, rpl-11.1, C56A3.9, cpi-2, cyl-1, C48B6.2, vab-10, snfc-5,
his-30, hpo-29, rps-15A, K02D10.1, atrn-1, nud-1, snap-29, inx-8, pbs-7, F57B9.8, szy-4, arf-5, pbs-5, rpl-8, gon-14, C14C11.4, T01H3.2, adm-4, gmn-1, C37C3.2, Y39C12A.2, mdt-15, par-2, Y54E10BL.1, act-3,
rpl-12, hmgs-1, paa-1, Y65B4BL.7, mcm-3, pal-1, rps-19, fkh-6, F19B6.1, his-59, Y75B8A.7, ZC247.1, tln-1, ddx-15, deb-1, sptl-3, fars-3, rpn-1, rpl-19, sftb-1, cmd-1, ekl-1, chp-1, atic-1, let-2,
smz-1, lmd-2, F21D12.2, his-64, algn-1, gip-2, asb-2, hrpr-1, ddx-46, aco-2, taf-4, rpl-10L, rab-8, rpl-32, him-1, cars-2, lmn-1, C11E4.6, eif-1.A, timm-17B.1, fbxa-215, trd-1, F35C5.3, F27C1.4, T07G12.8,
tba-1, K08D12.3, T07A9.14, spg-7, prpf-4, ekl-4, gfat-2, lam-2, vep-1, ceh-43, ant-1.1, eef-1G, rps-28, pold-2, rbm-5, gld-1, top-1, agns-1, nuo-4, rpl-7, atp-4, rps-24, pas-3, ZK1098.2, dars-1,
mrps-30, uaf-1, timm-23, rho-1, dlst-1, ima-3, bed-1, suf-1, F18A11.6, rig-6, sars-1, Y62E10A.23, C01B9.1, wah-1, mep-1, rga-3, pas-5, Y102A11A.3, swsn-1, rps-8, hpl-2, asg-2, vha-11, upb-1, F33D11.10,
C47D12.2, Y23H5B.5, ttll-5, spe-15, rpl-23, asb-1, chk-1, acs-1, R53.4, tbx-33, srz-80, nifk-1, thoc-2, Y32G9B.1, gro-1, uba-2, cdc-25.1, cct-2, iff-2, let-363, mau-2, perm-3, air-1, rab-1, nssp-34,
rhgf-3, uaf-2, rps-3, gap-2, Y73B3A.18, smc-3, rps-6, pat-2, kin-18, cec-7, nmt-1, rpl-9, rab-11.1, B0393.8, eef-1A.1, F53E4.2, Y41E3.1, T01B7.5, pitp-1, trr-1, ngp-1, mog-5, hsp-90, cel-1, rbm-28,
nspb-4, uba-1, F23H11.2, dcp-66, rpb-11, F02E11.3, cbp-1, twk-47, mfsd-13.2, Y64G10A.13, C06A1.4, ebax-1, eif-2Bdelta, orc-3, F59H6.3, rpn-2, B0280.17, rps-11, ndub-10, atp-1, syf-3, iff-1, T19D12.2, rpl-23A.1, nars-1,
ril-2, copa-1, nssp-7, fmo-3, rpl-4, hmgr-1, chc-1, srz-23, stt-3, icd-1, act-1, lev-11, his-45, C36A4.4, rpl-7A, ekl-7, mpk-1, vha-19, orc-1, M04B2.4, pbs-2, ccm-3, tpst-2, gck-1, eif-2beta,
pat-6, sec-24.1, cdc-26, elt-2, nop-1, icd-2, ubc-18, cpsf-1, F10D7.5, C53H9.2, let-754, pqn-83
